17108109-Table2a
Homo sapiens, Harmonizome dataset GeneSigDB Published Gene Signatures

Study: PMID:17108109
Link: http://genesigdb.org/genesigdb/signaturedetail.jsp?signatureId=17108109-Table2a
Set type: PubMedID
Association: gene-PubMedID associations by PubMedID of publication reporting gene signature
Measurement: association by data aggregation

Genes (10):
ASCL1 CALCB CHGA ENO2 GRP NCAM1 PENK SCG2 TAC1 UCHL1
